Organism: Rattus norvegicus
Source: Rat Genome Database disease ontology annotations
Evidence codes: ISO sequence orthology

Genes annotated directly (1):
- Psap (prosaposin): ISO from CTD; ISO from OMIM; ISO from ClinVar PMID:1350885

Disease: Atypical Krabbe Disease due to Saposin A Deficiency
Identifier: DOID:9001061
Synonyms: KRBSAPA; Saposin A Deficiency
Parent terms: is a Krabbe disease
